# Nijmegen breakage syndrome

Organism: Homo sapiens
Source: Enrichr library Rare Diseases GeneRIF ARCHS4 Predictions
Set type: genes associated with a disease
Resource: https://www.ncbi.nlm.nih.gov/gene/about-generif

Genes (200):
ABCE1, AHCY, ALYREF, ANAPC1, ANLN, ARHGAP11A, ASPM, ATAD2, BAZ1B, BLM, BUB1, BUB1B, CAD, CCNA2, CCNB1, CCNF, CCT3, CCT5, CDC20, CDC25A, CDC45, CDC6, CDCA2, CDCA5, CDCA8,
CEP55, CHAF1A, CHD4, CIP2A, CKAP5, CNOT1, CSE1L, CTPS1, DDX11, DDX21, DEPDC1, DHFR, DHX15, DHX37, DHX9, DIAPH3, DKC1, DTL, E2F1, ECT2, EIF3A, EIF3B, EIF4B, EIF4G1, EPRS1,
ESPL1, ETF1, EXO1, FANCI, FBXO5, FEN1, FOXM1, G3BP1, GART, GCN1, HASPIN, HCFC1, HEATR1, HJURP, HNRNPF, HNRNPL, HNRNPU, HNRNPUL1, HSPA9, HSPD1, HUWE1, IARS1, ILF3, INCENP, IPO5,
IPO7, IQGAP3, KHSRP, KIF11, KIF14, KIF15, KIF20A, KIF22, KIF23, KIF2C, KIF4A, KIFC1, KNTC1, KPNB1, LARP1, LIG1, LMNB1, LMNB2, LRPPRC, LRRC59, MCM10, MCM2, MCM3, MCM4, MCM5,
MCM7, MCM8, MDN1, MELK, MKI67, MTHFD1, MYBBP1A, MYBL2, NCAPD2, NCAPD3, NCAPG, NCAPG2, NCAPH, NDC1, NEMP1, NOLC1, NONO, NOP14, NSD1, NSD2, NSUN2, NUP153, NUP155, NUP188, NUP205,
NUP210, NUP98, NUSAP1, ORC1, PA2G4, PAICS, PARP1, PCNA, PDCD11, PFAS, PLK1, PLK4, POLA1, POLD1, POLE, PPRC1, PRC1, PRKDC, PRPF8, PTBP1, RACGAP1, RAD54L, RCC1, RCC2, RFC3,
RFWD3, RRM1, RRM2, RRP1B, RUMY4, SERBP1, SF3B3, SFPQ, SHCBP1, SKA3, SMARCC1, SMC1A, SMC2, SMC4, SNRNP200, SPAG5, SRPK1, SRSF1, SSRP1, STIL, STIP1, SUPT16H, SYNCRIP, TACC3, TARS1,
TASOR2, TCF19, TFDP1, TICRR, TIMELESS, TMPO, TOP2A, TOPBP1, TPR, TPX2, TRIM28, TRRAP, TSR1, TTF2, TTK, U2AF2, UBA2, UHRF1, UTP20, VARS1, WDHD1, XPO1, XPO5, XPOT, XRCC5
